microRNA set: MT-CO1
Species: Homo sapiens
Database: miEAA, NPInter precursor

microRNAs (4):
hsa-mir-26a-1, hsa-mir-320a, hsa-mir-1301, hsa-mir-99b
